PRL
Homo sapiens, Harmonizome dataset Pathway Commons Protein-Protein Interactions

prolactin. This gene encodes the anterior pituitary hormone prolactin. This secreted hormone is a growth regulator for many tissues, including cells of the immune system. It may also play a role in cell survival by suppressing apoptosis, and it is essential for lactation. Alternative splicing results in multiple transcript variants that encode the same protein. [provided by RefSeq, Aug 2011] (NCBI Entrez Gene Database, 5617)

Link: http://www.ncbi.nlm.nih.gov/gene/5617
Set type: interacting protein
Association: protein-protein associations from low-throughput or high-throughput protein-protein interaction data
Measurement: association by data aggregation

Genes (13):
- BMP1 (bone morphogenetic protein 1)
- BTRC (beta-transducin repeat containing E3 ubiquitin protein ligase)
- CUL1 (cullin 1)
- JAK2 (Janus kinase 2)
- PPIB (peptidylprolyl isomerase B)
- PRLR (prolactin receptor)
- PTPN11 (protein tyrosine phosphatase non-receptor type 11)
- RBX1 (ring-box 1)
- SH2B1 (SH2B adaptor protein 1)
- SKP1 (S-phase kinase associated protein 1)
- STAT5A (signal transducer and activator of transcription 5A)
- STAT5B (signal transducer and activator of transcription 5B)
- UBQLN4 (ubiquilin 4)
